# CCR6 chemokine receptor binding (GO:0031731)

Organism: Homo sapiens
Source: miEAA, GO Annotations indirect mature

microRNAs (3):
hsa-miR-335-5p, hsa-miR-26b-5p, hsa-miR-21-5p
